GO term: 3-demethylubiquinone 3-O-methyltransferase activity
Species: Saccharomyces cerevisiae S288C
Database: Gene Ontology annotations
Description: Catalysis of the reaction: a 3-demethylubiquinone + S-adenosyl-L-methionine = a ubiquinone + S-adenosyl-L-homocysteine.
Identifier: GO:0120537
Parent terms: is a O-methyltransferase activity; is a S-adenosylmethionine-dependent methyltransferase activity
Aspect: molecular function
Evidence codes: IEA electronic annotation

Genes annotated directly (1):
- COQ3 (hexaprenyldihydroxybenzoate methyltransferase): enables, IEA
